GSK3B (glycogen synthase kinase 3 beta)
Homo sapiens, KEA3, mentha library

Content: binding partners from mentha

Interacting proteins (347):
AREL1, SP7, TOP2A, BCL2L1, BAIAP2L1, MAP7D3, AMMECR1, SYNE4, PPP3CA, AXIN1, FBXW7, BZW2, BTRC, NFE2L1, PRKACA, SLA, MDM2, SOX9, VPS13D, TRIM29, IKBKG, HECW2, MRTFA, SNRNP70, NSFL1C,
UBE2D1, NFATC1, ADIRF, SNAI2, SNCA, KANK2, CRELD2, MACF1, SACK1D, LRRC49, H1-6, SMURF2, KLF5, PRKAR1A, DELEC1, CEBPZ, EDC3, EIF4EBP1, STRAP, RCAN1, EYA1, GPR39, MID1IP1, PPP2R5D, OFD1,
RELA, NFATC2, CEBPB, PRKCA, PTPN1, ACTL6B, OGA, HAUS4, MAP3K1, VTA1, YBX1, PPP6R3, ENTPD6, GIPC1, FOXO1, NOTCH1, DKK3, U2AF1, HSP90AA1, PRRC2C, NIN, PFKFB4, AKT1, WSB1, RPF2,
HSPA1B, GSK3B, ZNF135, ELP1, NFE2L2, NFKB1, MPP1, NOTCH3, DNM1L, KRABD3, CENPB, CEP350, DBI, LMO4, HSPA4, PRKACB, BIRC2, NAT9, DUSP9, MUC1, GYS1, LRP6, SNCAIP, PPP3CC, PRKCB,
STON1, SAMHD1, EEF1A1, CIITA, FKBP14, SAP30BP, SPTBN4, BICD1, BRIX1, AXIN2, DNMT3L, SPAG5, LUC7L2, EPB41L3, VIM, DYNLL1, EPM2A, FIBP, HSD17B4, XPNPEP1, GSKIP, ATG2B, ENTR1, PRUNE1, DEFA5,
PCM1, ILKAP, DEFA1B, GNB2, DDIT4, TUBA1A, CEP43, IGHM, KIF5B, FRAT1, SGK3, AKT3, YAP1, JUN, RPL39, FEN1, FZD1, BHLHE41, FZD5, TPGS1, DLG5, ACSBG1, SNAI1, UPF3A, APC,
DDX20, SMN2, PRKCZ, HADHB, PTBP3, SMAD3, YBX3, DHX36, MAPT, MASP1, MYC, TSC1, EWSR1, MTOR, SMAD1, DCP1A, APP, SMARCA2, PRKAR2A, EEF1G, GJB5, ATF3, DDX5, CRYBG3, MYCN,
ALMS1, UFM1, MTF2, RPS6KA1, NUFIP1, MAPK1, SMYD2, RELB, ADAP1, DST, RICTOR, AR, E2F1, RPLP1, NCOA3, YWHAZ, TRAK2, ZHX1, PIAS1, BAG6, CD274, EGLN3, LARP1B, DCP1B, UBE3A,
RPS2, CLASP2, FIP1L1, TMEM44, CCDC6, RSU1, PPP6R1, ZNF746, TSC2, PRKAR1B, DRC9, RBPJ, CSF3R, PTPN11, MAP2K5, UBR5, CCP110, SREBF1, PMAIP1, RASSF1, RNF220, TRAK1, HAX1, AKT2, VPS51,
KHSRP, RPL36AL, TRAF2, MAP3K2, WDR62, KLF2, PPP1CA, PTN, NRBP1, PIM2, COPS5, ELAVL1, GRB14, KIAA1191, GAPDH, FOXM1, TONSL, LRRK2, SF3B1, CTNNB1, MED24, CSNK2B, PPP1CC, QPCTL, CCND1,
PPARGC1A, EPRS1, ANKRD6, FRAT2, CST6, SWAP70, CCNE1, SPICE1, PRKDC, IGF2BP1, DNMT1, HAUS5, UBR1, PPP1R2, EFTUD2, FBXW11, RBM33, RXRA, NBR1, TAFAZZIN, CHD3, TUBG1, CAMSAP3, LTV1, KIDINS220,
CDC37, DHX34, POLR2B, ASRGL1, CLEC3B, CEP131, CDH1, ARHGEF11, NUP205, PSEN1, UBXN6, PPP1CB, ZFPM1, HDAC6, ARRB1, FBN3, CDX2, AKAP11, AURKA, MAP3K4, CREB1, MICAL1, ACLY, NFE2L3, RAI1,
STYK1, DEAF1, NUB1, CREB3L3, ERBIN, TP53, CEP152, BCL3, GEMIN4, DNAJC13, NOTCH2, CADM1, XIAP, MAZ, TSKS, BEX1, MAP3K11, XPO6, MAP4, ATXN3, FUS, RCAN2, ITLN1, CABYR, HDAC4,
BIRC3, PTK2, RGS22, IGSF21, PHLPP1, MAP2K7, DCTN3, TLE1, ZNF227, SF3A1, GBP2, PEX5, CSAD, SEC16A, EIF2B5, ATP5IF1, TBK1, CTNND1, FAM193B, CCDC138, ECD, PDE4D
